Organism: Homo sapiens
Source: singleCellBase
Tissue: Embryoid body

Markers, PMID 32460028 (2):
CD9, CCL5

Cell type: Erythrocytes, Embryoid body
Papers: Expression of RUNX1-ETO Rapidly Alters the Chromatin Landscape and Growth of Early Human Myeloid Precursor Cells
